Organism: Danio rerio
Source: Alliance of Genome Resources disease annotations
Evidence codes: IEA electronic annotation

Associated genes (25):
- apcs (amyloid P component, serum): marker via orthology, IEA based on CRP (Hsa)
- aqp1a.1 (aquaporin 1 (Colton blood group) a, tandem duplicate 1): marker via orthology, IEA based on Aqp1 (Rno)
- aqp1a.2 (aquaporin 1 (Colton blood group) a, tandem duplicate 2): marker via orthology, IEA based on Aqp1 (Rno)
- crp3 (C-reactive protein 3): marker via orthology, IEA based on CRP (Hsa)
- crp4 (C-reactive protein 4): marker via orthology, IEA based on CRP (Hsa)
- crp5 (c-reactive protein, pentraxin-related 5): marker via orthology, IEA based on CRP (Hsa)
- crp6 (C-reactive protein 6): marker via orthology, IEA based on CRP (Hsa)
- crp7 (C-reactive protein 7): marker via orthology, IEA based on CRP (Hsa)
- f2 (coagulation factor II, thrombin): implicated via orthology, IEA based on F2 (Hsa)
- f5 (coagulation factor V): implicated via orthology, IEA based on F5 (Hsa)
- fgf2 (fibroblast growth factor 2): marker via orthology, IEA based on Fgf2 (Rno)
- il1b (interleukin 1, beta): marker via orthology, IEA based on Il1b (Rno)
- il6 (interleukin 6 (interferon, beta 2)): marker via orthology, IEA based on Il6 (Rno)
- itga2.2 (integrin subunit alpha 2, tandem duplicate 2): implicated via orthology, IEA based on ITGA2 (Hsa)
- itga2.3 (integrin, alpha 2 (CD49B, alpha 2 subunit of VLA-2 receptor), tandem duplicate 3): implicated via orthology, IEA based on ITGA2 (Hsa)
- mmp2 (matrix metallopeptidase 2): implicated via orthology, IEA based on MMP2 (Hsa)
- mthfr (methylenetetrahydrofolate reductase (NAD(P)H)): implicated via orthology, IEA based on MTHFR (Hsa)
- nrp1a (neuropilin 1a): implicated via orthology, IEA based on Nrp1 (Mmu)
- nrp1b (neuropilin 1b): implicated via orthology, IEA based on Nrp1 (Mmu)
- pon1 (paraoxonase 1): implicated via orthology, IEA based on PON1 (Hsa) | marker via orthology, IEA based on PON1 (Hsa)
- serpine1 (serpin peptidase inhibitor, clade E (nexin, plasminogen activator inhibitor type 1), member 1): marker via orthology, IEA based on SERPINE1 (Hsa)
- serpinf1 (serpin peptidase inhibitor, clade F (alpha-2 antiplasmin, pigment epithelium derived factor), member 1): marker via orthology, IEA based on SERPINF1 (Hsa)
- vegfaa (vascular endothelial growth factor Aa): marker via orthology, IEA based on Vegfa (Rno)
- vegfab (vascular endothelial growth factor Ab): marker via orthology, IEA based on Vegfa (Rno)
- vegfbb (vascular endothelial growth factor Bb): marker via orthology, IEA based on Vegfb (Rno)

Further genes annotated to more specific terms (1):
proca

Disease: retinal vein occlusion
Blockage of the RETINAL VEIN. Those at high risk for this condition include patients with HYPERTENSION; DIABETES MELLITUS; ATHEROSCLEROSIS; and other CARDIOVASCULAR DISEASES.
Identifier: DOID:1727
Synonyms: occlusion of retinal vein; retinal vein occlusions; retinal vein thrombosis; RVO; thrombosis of retinal vein
Parent terms: is a retinal vascular occlusion; is a Venous Thrombosis
Child terms with annotated genes: venous tributary occlusion of retina (3); central retinal vein occlusion (2)
